Disease: Neuroblastoma 2
Species: Rattus norvegicus
Database: Rat Genome Database disease ontology annotations
Identifier: DOID:9001305
Synonyms: NBLST2
Parent terms: is a neuroblastoma
Evidence codes: ISO sequence orthology

Genes annotated directly (1):
- Phox2b (paired-like homeobox 2b): ISO from OMIM; ISO from ClinVar PMID:12640453
